# CSRNP3 (cysteine and serine rich nuclear protein 3)

Organism: Homo sapiens
Source: ChEA3 tissue library, other lower GI
Content: genes co-expressed with the factor in samples of this tissue

Co-expressed genes (300):
GRID2 RASSF8 CSE1L HEATR1 EPHA7 WNK3 URI1 STON2 CBX5 ZNF507 FAT2 DPRXP1 GTF3AP2 AHCTF1 UBA2 SENP1 NPM1 PCDHGC4 KLHL11 MID1 WDHD1 DNM3 ERCC6L RPL12P29 PTPN13
AC021876.4 RTKN2 ANLN OR51M1 ERBB4 FSCB FKBP1AP2 SLC6A15 SELENOV RBL1 HIVEP1 RGS7 BUB1B MCM8 EYA4 PLK2 RP11-592P9.3 RPL36AP15 TMPRSS11D CTD-2007H13.1 CDH6 MSH2 SHISA9 CDH2 SOSTDC1
POLA1 USP25 ABLIM1 RP11-134E15.1 DTL RP11-529A4.4 PCDHAC1 SSX1 RP11-415I12.2 TENT5D AC009237.17 AC009238.7 RP5-1163L11.2 ZNF134 CALHM5 ZNF607 CTC-459F4.7 MTRNR2L8 EXO1 QSER1 RP11-688H10.1 KDM6A CRLS1 RP4-789D17.4 HDAC9
RP11-322L17.1 HMGN1P2 ANAPC1 RP11-520B13.8 SETBP1 FLG LRRN4 UTP20 VIT AC005758.1 CAMSAP2 TAS2R40 CLDN16 CRIPTOP7 SOD2P1 SSX2 FIGN GJA8 REST MAGEC2 RP11-811I15.1 MTND2P23 COL11A1 CTD-2127O16.2 IGFL1
ZMYM4 MAGEC1 TRIM49C ZNF585B HOXC13 GNG5B TRIM51BP TRIM49 LEUTX FOXR2 MSH6 MRPL49P2 HMGN1P17 RP11-554D14.4 PRAMEF2 RP11-689E3.2 ZC3H14 RP11-432M8.17 WWC2 TRIM53AP OR10A3 KRT75 SUMO2P1 OR2T3 DHFRP1
TRIM53BP MAGEA11 ASF1A TRIM43 FER AJUBA EIF4G2 URB2 RP11-548K12.4 TAF9P3 KRAS TRIM53CP USP37 MRGPRX1 KCNQ5 TRIM49D1 BBS9 MRPL45P1 TRIP13 RP11-432M8.11 KIF23 GMPS CEP128 KRT6A TOPBP1
CT47A7 CCNI WFDC9 EPRS1 EPHA6 LL0XNC01-138C3.2 MAGEA12 LSM14A MYL7 CTC-432M15.3 ADGRL3 ASPM IGFL1P1 TICRR TEX36 PPAT AC002075.3 MAP2 TRBV7-4 POU2F1 OR5P1P RP11-554D14.3 MARK2P5 ARID2 CPSF2
RP1-253B10.1 HSPD1P5 CLDN1 MAP1B PRAMEF34P GRIN2B CDCA2 AC093698.4 PRAMEF27 PRAMEF5 TRBV5-7 GEMIN5 TPR ZNF571 KIF2A PDSS1P2 MALT1 SPOCK2 ALMS1 AC107081.1 OR5AW1P AC009237.16 OR51B8P KIF4A CDC73
SLC39A10 RP11-807H22.6 HBS1L HSPE1P21 TRBV7-7 RP11-447G11.1 BNIP3P8 TRBV5-8 OR51Q1 EIF4G3 TPX2 RP11-366M4.19 RP11-548B3.3 NTNG1 UPK3B FANCM CENPI CTD-2339M3.1 RP11-277I20.3 EPHA3 OR13K1P RP1-179P9.3 RP4-775C13.3 DUTP1 H2AC9P
RP11-491H9.4 SPON1 EPCIP TAS2R63P SP4 TTC3 RP11-123C21.1 NUP205 PEG10 LIN9 RFX7 ZNF462 KLK5 ZNF148 NIN ZNF260 LONRF2P1 UTP25 NUP155 KNTC1 CHML ATF7IP KLHDC10 SBK2 IPO11
OR2T2 GTF3C3 KLHL15 H2BW1 MTRNR2L6 ZFX MBD3L2 RP11-680E19.2 RP11-50D9.4 KDM1A SAV1 DYNC2H1 CSNK2A2 CDK6 ANKRD17 ZNF780A AP000705.6 RP11-321E2.8 RP11-188I24.1 DLGAP5 BCRP9 CARS1P2 AC254944.1 UBTFL3 KIF18A
AMBN VMA21 RP11-241F15.3 NLGN1 CALHM4 NDC1 POLR1B ZNF451 WNT10A PRAMEF12 RPE65 TOPORSLP OR2T11 GAS2L3 NUP107 ERCC6 WFDC13 LRP6 AC009238.8 OR51B4 ZNF780B DDI2 PHF14 TRBV5-4 MIB1
